Organism: Macaca mulatta
Source: Gene Ontology annotations
Aspect: biological process
Evidence codes: IEA electronic annotation

Genes annotated directly (1):
- RPS3 (ribosomal protein S3): involved in, IEA

GO term: response to TNF agonist
Any process that results in a change in state or activity of a cell or an organism (in terms of movement, secretion, enzyme production, gene expression, etc.) as a result of a TNF agonist stimulus.
Identifier: GO:0061481
Parent terms: is a response to chemical
